regulation of IRE1-mediated unfolded protein response
Caenorhabditis elegans, Gene Ontology annotations

Any process that modulates the frequency, rate or extent of the IRE1-mediated unfolded protein response.

Identifier: GO:1903894
Synonyms: regulation of endoplasmic reticulum unfolded protein response; IRE1 signaling; regulation of IRE1 branch of UPR; regulation of UPR signaling by IRE1 stress sensor
Parent terms: is a regulation of endoplasmic reticulum unfolded protein response
Regulates: regulates IRE1-mediated unfolded protein response
Child terms with annotated genes: negative regulation of IRE1-mediated unfolded protein response (1)
Aspect: biological process
Evidence codes: IBA biological aspect of ancestor; IDA direct assay; IMP mutant phenotype

Genes annotated directly (3):
- fic-1 (Protein adenylyltransferase fic-1): involved in, IBA
- let-607 (CREB-H transcription factor homolog let-607): involved in, IDA PMID:27510972
- octr-1 (G-protein coupled receptors family 1 profile domain-containing protein): involved in, IMP PMID:22791024

Further genes annotated to more specific terms (1):
pdi-6
